Gene list: Joint stiffness
Species: Homo sapiens
Database: Enrichr library DisGeNET
Set type: genes associated with a disease
Resource: https://www.disgenet.org

Genes (116):
ACTB, ACTG1, ADAMTS10, ADAMTS2, ADAMTSL2, ADAMTSL4, ANTXR2, ARSB, ASAH1, BANF1, BAZ1B, BMPR1B, CBS, CCN6, CLIP2, COL11A2, COL12A1, COL2A1, COL6A1, COL6A2, COL6A3, COMP, DYM, EED, ELN,
EMG1, ERCC1, ERCC2, ERCC5, ERCC6, EZH2, FBN1, FBN2, FGF9, FGFR2, FKBP10, FLNA, FUZ, GDF5, GLB1, GLRA1, GLRB, GNPTG, GNS, GPHN, GTF2I, GTF2IRD1, GUSB, HDAC8, HGD,
HGSNAT, HPGD, HSPG2, IDH1, IDH2, IDUA, IRF6, KMT2A, LEMD3, LIMK1, LMNA, LMX1B, LTBP2, MAP3K7, MATN3, MFN2, MMP13, MMP9, MYBPC1, MYH3, NAGLU, NALCN, NIPBL, NOG, NPR2,
NSD1, PAX3, PCYT1A, PIEZO2, PITX1, PLOD2, PSMB8, PTF1A, PTH1R, PTPN22, RAB18, RAB3GAP1, RAB3GAP2, RAD21, RFC2, SALL4, SETD5, SF3B4, SGSH, SH3PXD2B, SHOX, SLC16A2, SLC26A2, SLC6A5, SMAD4,
SMC1A, SMC3, SRCAP, SUMF1, SUZ12, TBC1D20, TBL2, TBX5, TGDS, TNNI2, TNNT3, TPM2, TRPV4, UBA1, VANGL1, ZMPSTE24
